Gene list: MP_SPLEEN_ATROPHY
Species: Mus musculus
Database: MSigDB 2026.2.Mm, Mammalian Phenotype Ontology
Description: acquired diminution of the size of the spleen associated with wasting as from death and reabsorption of cells, diminished cellular proliferation, decreased cellular volume, pressure, ischemia, malnutrition, reduced function or malfunction, or hormonal changes
Exact source: MP:0003643

Members (21):
Bcl2, Ifng, Cd2ap, Nfkb2, Tert, Scg5, Traf2, Tdp2, Abl1, Asah1, Nfkbia, Asxl1, Rora, Stk36, Psip1, Parl, Wwox, Tcf3, Rrm2b, Nkx2-3, Htra2
